# HAAO

Organism: Homo sapiens
Source: Harmonizome dataset Pathway Commons Protein-Protein Interactions
Set type: interacting protein
Association: protein-protein associations from low-throughput or high-throughput protein-protein interaction data
Measurement: association by data aggregation

3-hydroxyanthranilate 3,4-dioxygenase. 3-Hydroxyanthranilate 3,4-dioxygenase is a monomeric cytosolic protein belonging to the family of intramolecular dioxygenases containing nonheme ferrous iron. It is widely distributed in peripheral organs, such as liver and kidney, and is also present in low amounts in the central nervous system. HAAO catalyzes the synthesis of quinolinic acid (QUIN) from 3-hydroxyanthranilic acid. QUIN is an excitotoxin whose toxicity is mediated by its ability to activate glutamate N-methyl-D-aspartate receptors. Increased cerebral levels of QUIN may participate in the pathogenesis of neurologic and inflammatory disorders. HAAO has been suggested to play a role in disorders associated with altered tissue levels of QUIN. [provided by RefSeq, Jul 2008] (NCBI Entrez Gene Database, 23498)

Genes (6):
ARHGDIA TERF2IP POT1 GAD1 BAG3 HNF4A

Link: http://www.ncbi.nlm.nih.gov/gene/23498
